Relations of Homo sapiens PLA2G4B in curated interaction databases, through Pathway Commons

PLA2G4B interacts with AGPAT1 (BioGRID) [PMID 33961781]; CASP1 (BioGRID) [PMID 9875225]; CASP3 (BioGRID) [PMID 9875225]; CASP7 (BioGRID) [PMID 9875225]; CASP8 (BioGRID) [PMID 9875225]; CCR1 (BioGRID) [PMID 33961781]; DISC1 (IntAct) [PMID 31413325]; F2 (BIND); FNDC5 (BioGRID) [PMID 33961781]; GOT1 (BioGRID) [PMID 33961781]; HNF4A (BIND) [PMID 14988562]; HRAS (BioGRID) [PMID 30655611]; LCOR (IntAct) [PMID 35914814]; MAX (BIND) [PMID 12808131]; MBNL1 (BioGRID) [PMID 33961781]; MYC (BIND) [PMID 12808131]; OR2A4 (BioGRID) [PMID 33961781]; PPP2R2B (BioGRID) [PMID 33961781]; SHBG (BIND/HPRD) [PMID 15862967]; SMARCD1 (IntAct/BioGRID) [PMID 26186194, 28514442]; SRRT (BioGRID) [PMID 33961781]; SSUH2 (BioGRID) [PMID 33961781]; STX17 (BioGRID) [PMID 33961781]; TFAP2A (IntAct) [PMID 24835590]; TOP3B (BioGRID) [PMID 35748872].
PLA2G4B interacts with UCHL1 (BioGRID) [PMID 32120844]; ZDHHC17 (BioGRID) [PMID 24705354].